# cd163

Organism: Homo sapiens
Source: Harmonizome dataset GeneRIF Biological Term Annotations
Set type: biological term
Association: gene-biological term associations from literature-supported statements describing functions of genes
Measurement: association by literature curation

CD163 molecule. The protein encoded by this gene is a member of the scavenger receptor cysteine-rich (SRCR) superfamily, and is exclusively expressed in monocytes and macrophages. It functions as an acute phase-regulated receptor involved in the clearance and endocytosis of hemoglobin/haptoglobin complexes by macrophages, and may thereby protect tissues from free hemoglobin-mediated oxidative damage. This protein may also function as an innate immune sensor for bacteria and inducer of local inflammation. Alternatively spliced transcript variants encoding different isoforms have been described for this gene. [provided by RefSeq, Aug 2011] (NCBI Entrez Gene Database, 9332)

Genes (29):
TAC1, CD68, LYVE1, ANO1, IGF2R, CSNK2A1, ADAM17, FCGR1A, HBB, ORM1, HP, SLC46A1, CXCL8, CCL17, CD63, VEGFA, MSR1, TLR4, SPP1, KRT18, HMOX1, IFI30, CD163, MRC1, PF4,
CD209, TNFSF12, AGER, IL10
